# Osteitis Deformans

Organism: Homo sapiens
Source: Enrichr library DisGeNET
Set type: genes associated with a disease
Resource: https://www.disgenet.org

Genes (77):
- DMD (dystrophin)
- CEBPB (CCAAT enhancer binding protein beta)
- BGLAP (bone gamma-carboxyglutamate protein)
- SLC25A43 (solute carrier family 25 member 43)
- SOCS1 (suppressor of cytokine signaling 1)
- IFNA1 (interferon alpha 1)
- NFE2L2 (NFE2 like bZIP transcription factor 2)
- TAF2 (TATA-box binding protein associated factor 2)
- BEST1 (bestrophin 1)
- SOST (sclerostin)
- NEURL1 (neuralized E3 ubiquitin protein ligase 1)
- GJA1 (gap junction protein alpha 1)
- INPP5D (inositol polyphosphate-5-phosphatase D)
- BCL2 (BCL2 apoptosis regulator)
- IL1B (interleukin 1 beta)
- IAPP (islet amyloid polypeptide)
- IL1R1 (interleukin 1 receptor type 1)
- ATF7 (activating transcription factor 7)
- FGF2 (fibroblast growth factor 2)
- IL3 (interleukin 3)
- ESR1 (estrogen receptor 1)
- IL1A (interleukin 1 alpha)
- SQSTM1 (sequestosome 1)
- PDB1
- TRIP6 (thyroid hormone receptor interactor 6)
- TARDBP (TAR DNA binding protein)
- IL6 (interleukin 6)
- CSF2 (colony stimulating factor 2)
- IFNA13 (interferon alpha 13)
- GRP (gastrin releasing peptide)
- HNRNPA2B1 (heterogeneous nuclear ribonucleoprotein A2/B1)
- PML (PML nuclear body scaffold)
- ATG5 (autophagy related 5)
- UCMA (upper zone of growth plate and cartilage matrix associated)
- OPTN (optineurin)
- DCSTAMP (dendrocyte expressed seven transmembrane protein)
- PIGN (phosphatidylinositol glycan anchor biosynthesis class N)
- AAAS (aladin WD repeat nucleoporin)
- TP53 (tumor protein p53)
- GABPA (GA binding protein transcription factor subunit alpha)
- TAF12 (TATA-box binding protein associated factor 12)
- TNF (tumor necrosis factor)
- DKK1 (dickkopf Wnt signaling pathway inhibitor 1)
- PTH (parathyroid hormone)
- TNFSF11 (TNF superfamily member 11)
- SLCO6A1 (solute carrier organic anion transporter family member 6A1)
- NEU1 (neuraminidase 1)
- CXCL8 (C-X-C motif chemokine ligand 8)
- AAA1 (aortic aneurysm, familial abdominal 1)
- WASHC5 (WASH complex subunit 5)
- KHDRBS1 (KH RNA binding domain containing, signal transduction associated 1)
- KEAP1 (kelch like ECH associated protein 1)
- ATG16L1 (autophagy related 16 like 1)
- TNFRSF11B (TNF receptor superfamily member 11b)
- GNE (glucosamine (UDP-N-acetyl)-2-epimerase/N-acetylmannosamine kinase)
- DNAH8 (dynein axonemal heavy chain 8)
- GSTK1 (glutathione S-transferase kappa 1)
- ERBB2 (erb-b2 receptor tyrosine kinase 2)
- VDR (vitamin D receptor)
- NUP62 (nucleoporin 62)
- VCP (valosin containing protein)
- ZNF687 (zinc finger protein 687)
- CASR (calcium sensing receptor)
- GOLGA6A (golgin A6 family member A)
- APP (amyloid beta precursor protein)
- FOS (Fos proto-oncogene, AP-1 transcription factor subunit)
- NUP205 (nucleoporin 205)
- CSF1 (colony stimulating factor 1)
- GTF2H1 (general transcription factor IIH subunit 1)
- NFKB1 (nuclear factor kappa B subunit 1)
- BRCA2 (BRCA2 DNA repair associated)
- RIN3 (Ras and Rab interactor 3)
- HNRNPA1 (heterogeneous nuclear ribonucleoprotein A1)
- TNFRSF11A (TNF receptor superfamily member 11a)
- FKBP5 (FKBP prolyl isomerase 5)
- BTF3P11 (basic transcription factor 3 pseudogene 11)
- DCTN4 (dynactin subunit 4)
